# chemoattraction of axon

Organism: Homo sapiens
Source: miEAA, miRPathDB GO Biological process mature

microRNAs (1):
- hsa-miR-9-5p
